# PD230681

Organism: Homo sapiens
Source: Probes & Drugs

Targets (4):
- LMNA (lamin A/C): biochemical pActivity 6.1
- TP53 (tumor protein p53): biochemical pActivity 5.45
- THRB (thyroid hormone receptor beta): biochemical pActivity 8.35
- MAPT (microtubule associated protein tau): biochemical pActivity 4.75
